# mmu-miR-883a-3p

Organism: Mus musculus
Source: DIANA-TarBase v9

Targets supported by HITS-CLIP (2):
Map4k4 Samtor
